Organism: Homo sapiens
Source: Harmonizome dataset GO Cellular Component Annotations 2015
Set type: cellular component

Genes (13):
- CD2BP2 (CD2 cytoplasmic tail binding protein 2)
- PRPF31 (pre-mRNA processing factor 31)
- PRPF3 (pre-mRNA processing factor 3)
- TXNL4A (thioredoxin like 4A)
- PRPF6 (pre-mRNA processing factor 6)
- LSM8 (LSM8 homolog, U6 small nuclear RNA associated)
- SART1 (spliceosome associated factor 1, recruiter of U4/U6.U5 tri-snRNP)
- TXNL4B (thioredoxin like 4B)
- SART3 (spliceosome associated factor 3, U4/U6 recycling protein)
- PPIH (peptidylprolyl isomerase H)
- PRPF4 (pre-mRNA splicing tri-snRNP complex factor PRPF4)
- LSM6 (LSM6 homolog, U6 small nuclear RNA and mRNA degradation associated)
- SNRPE (small nuclear ribonucleoprotein polypeptide E)

Gene set: spliceosomal snrnp complex
A ribonucleoprotein complex involved in formation of the spliceosome and composed of one or more snRNA and multiple protein components. (Gene Ontology, GO_0097525)
Link: http://amigo.geneontology.org/amigo/term/GO:0097525
